Set: GOBP_RESPONSE_TO_TRANSFORMING_GROWTH_FACTOR_BETA
Species: Homo sapiens
Database: MSigDB 2026.2.Hs, GO biological process
Description: response to transforming growth factor beta
Exact source: GO:0071559

Members (284):
MIR9-1, BAMBI, RNF111, THBS1, LTBP2, MIR26A1, ING2, XBP1, VEPH1, MSTN, FOXH1, MIR20A, MIRLET7F1, DUSP22, JUN, ADAMTSL2, WFIKKN1, MIR19B1, FAM89B, TET1, EID2, GDF10, SKOR2, WNT10A, GDF5,
USP15, GDF15, SMAD9, ITGA3, SMURF2, KMT2A, PPARG, COL1A2, MIR98, SOX9, NREP, MIR21, PSG9, MYOCD, NFKBIZ, CDH5, WNT2, IL4, CREB1, SNRNP70, MIR27A, MIR29B1, ZNF703, GCNT2, PBLD,
IL17RD, SKI, ARID4A, MIR93, ROCK1, ING1, HIPK2, ACVR1, TGFBR2, MIR130A, ZBTB7A, ADAM9, WNT7A, MTMR4, SMAD5, FERMT2, ACTA2, PMEPA1, FKBP1A, ADISSP, CITED2, GIPC1, SNX6, TGFBR3L, TGFBR1,
LATS1, HDAC1, INTS9, MIR27B, MIR361, GDF11, HSP90AB1, CFLAR, CDKN2B, BMPR1A, MIR199A1, FNTA, APAF1, LDLRAD4, CLDN5, TGFB1, SMAD7, SMAD4, WWOX, SOX11, LEFTY1, SPRY2, FLCN, STAT3, COL3A1,
MIR19A, ADAM17, EP300, DKK3, STRAP, WNT5A, SNW1, ZMIZ1, LTBP4, SPRED1, FERMT1, ZNF451, MIR373, TRIM33, TSC22D1, LATS2, HTRA4, BCL9L, APPL1, WFIKKN2, PIN1, ITGB5, SAP130, MIR520C, WNT4,
FURIN, MIR424, MEN1, MIR106A, SOX5, MIR30B, FBN2, CRKL, SAP30L, BRMS1, ID1, GDF9, LEMD3, SIN3A, STUB1, ZYX, SKIL, HDAC2, MIR376C, EDN1, MIR145, BMP2, ARRB2, MIR140, PTK2,
MAP3K7, PDGFD, PDE2A, EMILIN1, PAK2, CITED1, SCX, SLC2A10, NKX2-1, FBN1, VASN, DDR2, NRROS, MIR17, NLK, MIR183, OGT, SMAD3, SMAD2, RGCC, DAND5, SUDS3, SMURF1, SFRP1, MIR18A,
HSPA1A, MIR181A2, PEG10, DNM3OS, MIRLET7G, SPRED2, PTPRK, ZFP36L1, RBBP4, PDPK1, CEP128, MIR15B, GLG1, TWSG1, COL4A2, TGFBR3, PRDM16, CIDEA, MIR101-1, SDCBP, CDH3, SIRT1, CLDN1, PPARA, IL17F,
MXRA5, SPI1, MIR497, PDCD5, CREBBP, FOS, TGFB2, ACVRL1, LTBP3, HPGD, FOLR1, ZEB2, PDE3A, NR3C1, ENG, CDKN1C, SMAD1, FNDC4, SINHCAF, CCN3, MIRLET7A1, MIR490, MIR204, SOX6, XCL1,
ANKRD1, ROCK2, BRMS1L, USP9X, LRG1, ZFHX3, TGFB1I1, MIR342, ZFYVE9, ISL1, HTRA3, MIR142, APPL2, MEF2C, SNX25, MIR212, PALS1, TGFBRAP1, TGFB3, CILP, PPM1A, POSTN, FMOD, FGFR2, MIR372,
MIRLET7B, FSHB, CRK, MAPK7, ZFP36L2, DLX1, SMAD6, MIR498, PXN, MIR323A, USP9Y, ASPN, SPRY1, MIR30A, MIR302B, PENK, SPRED3, HYAL2, COL1A1, OVOL2, GOT1, RBBP7, DAB2, CD109, LIMS1,
PARP1, ABL1, STK11, STK16, SRC, RUNX3, SAP30, LRRC32, ARID4B
